catecholaminergic polymorphic ventricular tachycardia
Rattus norvegicus, Alliance of Genome Resources disease annotations

A heart conduction disease characterized by adrenergically induced ventricular tachycardia manifesting as syncope and sudden death during exercise, stress or catecholamine infusion without the presence of structural cardiac abnormalities.

Identifier: DOID:0060674
Synonyms: bidirectional tachycardia induced by catecholamines; catecholamine-induced polymorphic ventricular tachycardia
Parent terms: is a monogenic disease; is a heart conduction disease; is a Ventricular Tachycardia
Child terms with annotated genes: catecholaminergic polymorphic ventricular tachycardia 1 (1); catecholaminergic polymorphic ventricular tachycardia 2 (1); catecholaminergic polymorphic ventricular tachycardia 3 (1); catecholaminergic polymorphic ventricular tachycardia 4 (1); catecholaminergic polymorphic ventricular tachycardia 5 (1); long QT syndrome 16 (1)
Evidence codes: IEA electronic annotation

Associated genes (2):
- Fkbp1b (FKBP prolyl isomerase 1B): implicated via orthology, IEA based on Fkbp1b (Mmu)
- Trdn (triadin): implicated via orthology, IEA based on TRDN (Hsa)

Further genes annotated to more specific terms (5):
Calm1, Calm3, Casq2, Ryr2, Tecrl
